coagulation
Homo sapiens, miEAA, miRPathDB GO Biological process mature

microRNAs (12):
- hsa-miR-1-3p
- hsa-miR-143-3p
- hsa-miR-1471
- hsa-miR-155-5p
- hsa-miR-203a-3p
- hsa-miR-204-5p
- hsa-miR-205-5p
- hsa-miR-224-5p
- hsa-miR-29b-3p
- hsa-miR-34a-5p
- hsa-miR-425-3p
- hsa-miR-451a
